positive regulation of type B pancreatic cell proliferation (GO:1904692)
Mus musculus, miEAA, GO Annotations indirect mature

microRNAs (16):
mmu-miR-133a-3p, mmu-miR-15a-5p, mmu-miR-18a-5p, mmu-miR-190a-5p, mmu-miR-1a-3p, mmu-miR-29a-3p, mmu-miR-29b-3p, mmu-miR-3065-5p, mmu-miR-3090-5p, mmu-miR-329-3p, mmu-miR-346-3p, mmu-miR-362-3p, mmu-miR-362-5p, mmu-miR-425-5p, mmu-miR-466i-3p, mmu-miR-494-3p
